Mohr-Tranebjaerg syndrome ORPHA:52368
Homo sapiens, Enrichr library Orphanet Augmented 2021

Set type: genes associated with a disease
Resource: http://www.orphadata.org/

Genes (101):
- SSBP1 (single stranded DNA binding protein 1)
- NIP7 (nucleolar pre-rRNA processing protein NIP7)
- NOL11 (nucleolar protein 11)
- LRR1 (leucine rich repeat protein 1)
- CHCHD4 (coiled-coil-helix-coiled-coil-helix domain containing 4)
- OIP5 (Opa interacting protein 5)
- MRPL36 (mitochondrial ribosomal protein L36)
- EIF2S1 (eukaryotic translation initiation factor 2 subunit alpha)
- MIX23 (mitochondrial matrix import factor 23)
- PNO1 (partner of NOB1 homolog)
- RPP40 (ribonuclease P/MRP subunit p40)
- SNRPD3 (small nuclear ribonucleoprotein D3 polypeptide)
- PSMG1 (proteasome assembly chaperone 1)
- DCUN1D5 (defective in cullin neddylation 1 domain containing 5)
- LSM5 (LSM5 homolog, U6 small nuclear RNA and mRNA degradation associated)
- GMNN (geminin DNA replication inhibitor)
- TEX30 (testis expressed 30)
- PRPF4 (pre-mRNA splicing tri-snRNP complex factor PRPF4)
- MRPS7 (mitochondrial ribosomal protein S7)
- CCT6A (chaperonin containing TCP1 subunit 6A)
- SAAL1 (serum amyloid A like 1)
- TIMM8A (translocase of inner mitochondrial membrane 8A)
- UQCC6 (ubiquinol-cytochrome c reductase complex assembly factor 6)
- CTPS1 (CTP synthase 1)
- TRIAP1 (TP53 regulated inhibitor of apoptosis 1)
- MRPL58 (mitochondrial ribosomal protein L58)
- SNRPC (small nuclear ribonucleoprotein polypeptide C)
- DCTPP1 (dCTP pyrophosphatase 1)
- CENPW (centromere protein W)
- EEF1E1 (eukaryotic translation elongation factor 1 epsilon 1)
- ILF2 (interleukin enhancer binding factor 2)
- ZWILCH (zwilch kinetochore protein)
- GPN3 (GPN-loop GTPase 3)
- SNRPF (small nuclear ribonucleoprotein polypeptide F)
- COA4 (cytochrome c oxidase assembly factor 4 homolog)
- EBNA1BP2 (EBNA1 binding protein 2)
- NOP16 (NOP16 nucleolar protein)
- CCT8 (chaperonin containing TCP1 subunit 8)
- NIFK (nucleolar protein interacting with the FHA domain of MKI67)
- TRMT10C (tRNA methyltransferase 10C, mitochondrial RNase P subunit)
- C1QBP (complement C1q binding protein)
- CENPN (centromere protein N)
- MRTO4 (MRT4 homolog, ribosome maturation factor)
- MCTS1 (MCTS1 re-initiation and release factor)
- GTPBP4 (GTP binding protein 4)
- PSMA4 (proteasome 20S subunit alpha 4)
- TIMM9 (translocase of inner mitochondrial membrane 9)
- CHAC2 (ChaC glutathione specific gamma-glutamylcyclotransferase 2)
- TMA16 (translation machinery associated 16 homolog)
- NDUFAF2 (NADH:ubiquinone oxidoreductase complex assembly factor 2)
- MIS18A (MIS18 kinetochore protein A)
- SNRPG (small nuclear ribonucleoprotein polypeptide G)
- PA2G4 (proliferation-associated 2G4)
- RPF2 (ribosome production factor 2 homolog)
- FEN1 (flap structure-specific endonuclease 1)
- CCT2 (chaperonin containing TCP1 subunit 2)
- BYSL (bystin like)
- CCT4 (chaperonin containing TCP1 subunit 4)
- PSMD14 (proteasome 26S subunit, non-ATPase 14)
- YARS2 (tyrosyl-tRNA synthetase 2)
- BRIX1 (biogenesis of ribosomes BRX1)
- CKS2 (CDC28 protein kinase regulatory subunit 2)
- MRPL21 (mitochondrial ribosomal protein L21)
- BOLA3 (bolA family member 3)
- MRPL15 (mitochondrial ribosomal protein L15)
- RPL26L1 (ribosomal protein L26 like 1)
- SNRPE (small nuclear ribonucleoprotein polypeptide E)
- TIMM17A (translocase of inner mitochondrial membrane 17A)
- CCT5 (chaperonin containing TCP1 subunit 5)
- RAN (RAN, member RAS oncogene family)
- TFB2M (transcription factor B2, mitochondrial)
- RCC1 (regulator of chromosome condensation 1)
- TSFM (Ts translation elongation factor, mitochondrial)
- DKC1 (dyskerin pseudouridine synthase 1)
- H2AZ1 (H2A.Z variant histone 1)
- PAK1IP1 (PAK1 interacting protein 1)
- NUP37 (nucleoporin 37)
- COQ3 (coenzyme Q3, methyltransferase)
- MRPS17 (mitochondrial ribosomal protein S17)
- TIPIN (TIMELESS interacting protein)
- DCAF13 (DDB1 and CUL4 associated factor 13)
- CENPH (centromere protein H)
- TOMM5 (translocase of outer mitochondrial membrane 5)
- MRPL13 (mitochondrial ribosomal protein L13)
- MRPL11 (mitochondrial ribosomal protein L11)
- CDKN3 (cyclin dependent kinase inhibitor 3)
- CKS1B (CDC28 protein kinase regulatory subunit 1B)
- NME1 (NME/NM23 nucleoside diphosphate kinase 1)
- METTL1 (methyltransferase 1, tRNA methylguanosine)
- UBE2T (ubiquitin conjugating enzyme E2 T)
- TOMM22 (translocase of outer mitochondrial membrane 22)
- HSPE1 (heat shock protein family E (Hsp10) member 1)
- PIGW (phosphatidylinositol glycan anchor biosynthesis class W)
- MRPL47 (mitochondrial ribosomal protein L47)
- PDCD2L (programmed cell death 2 like)
- NPM3 (nucleophosmin/nucleoplasmin 3)
- TIMM10 (translocase of inner mitochondrial membrane 10)
- GAR1 (GAR1 ribonucleoprotein)
- AK6 (adenylate kinase 6)
- RPA3 (replication protein A3)
- MAD2L1 (mitotic arrest deficient 2 like 1)
